Set: V$PAX2 01
Species: Homo sapiens
Database: Enrichr library Genome Browser PWMs
Set type: genes with a predicted binding motif of a transcription factor near the promoter
Resource: http://hgdownload.cse.ucsc.edu/goldenPath/hg18/database/

Genes (61):
ACADSB ACTN4 ADRB2 ANKS1A ANKS1B ASIC1 BEND4 CAMK2N2 CBX8 CDH16 CELF6 DMD EDA FLJ11783 FLRT1 FOXG1 FOXN3 FOXP2 GLA H4C3 HDAC9 HNRNPH2 HOXA10 HPSE2 IKZF5
ITGB3BP JADE1 JMJD1C JOSD1 KCNE4 KRTAP17-1 LOC90799 LRRFIP2 MAP1A MAP2K5 MARCHF1 MBNL1 MGC40047 MIOX NIPBL NKX2-8 NPAS2 PCYT1B PDE10A PDZD7 POU3F2 PRDM13 RAM2 RBM3 RNF128
SEC14L1 SFXN3 SPRR1A TAF11 TAF5 TMEM187 TTLL10 UBASH3B VCL ZCCHC14 ZNF263
